# mir-3584

Organism: Rattus norvegicus
Source: miEAA, miRBase Family precursor

microRNAs (2):
- rno-mir-3584-1
- rno-mir-3584-2
